Cell type: Lymphocyte, Intestine, Colorectal Cancer
Species: Homo sapiens
Database: CellMarker 2.0
Cell Ontology: CL:0000542
Papers: Single-Cell Transcriptome Analysis Reveals RGS1 as a New Marker and Promoting Factor for T-Cell Exhaustion in Multiple Cancers. Frontiers in immunology 2021 (PMID 34956194)
Tissue: Intestine
Condition: Colorectal Cancer

Marker genes (3):
- CXCL13 (C-X-C motif chemokine ligand 13): experiment (PMID 34956194)
- LAG3 (lymphocyte activating 3): experiment (PMID 34956194)
- TOX (thymocyte selection associated high mobility group box): experiment (PMID 34956194)
